Organism: Rattus norvegicus
Source: Rat Genome Database, Mammalian Phenotype annotations

Genes whose perturbation gives this phenotype (1):
- Atm (ATM serine/threonine kinase): PMID:28007901

Phenotype: decreased motor neuron number
fewer than normal numbers of cells that innervate an effector (muscle or glandular) tissue and are responsible for transmission of motor impulses
Identifier: MP:0000939
Synonyms: decreased motoneuron number; reduced motor neuron number
Parent terms: is a abnormal motor neuron morphology; is a decreased neuron number
